Organism: Mus musculus
Source: CellMarker 2.0
Tissue: Blood
Condition: normal

Marker genes (33):
- Marco (macrophage receptor with collagenous structure): experiment (PMID 34423778)
- Basp1 (brain abundant, membrane attached signal protein 1): single-cell sequencing (PMID 29217582)
- Mfge8 (milk fat globule EGF and factor V/VIII domain containing): experiment (PMID 34423778)
- Cd5l (CD5 antigen-like): single-cell sequencing (PMID 29217582)
- Vsig4 (V-set and immunoglobulin domain containing 4): experiment (PMID 34423778)
- Cd80 (CD80 antigen): experiment (PMID 33849979)
- Cd86 (CD86 antigen): experiment (PMID 33849979)
- Apoe (apolipoprotein E): experiment (PMID 34423778)
- Gzma (granzyme A): single-cell sequencing (PMID 29217582)
- Timd4 (T cell immunoglobulin and mucin domain containing 4): experiment (PMID 34423778)
- Lyz1 (lysozyme 1): experiment (PMID 34423778)
- Htra1 (HtrA serine peptidase 1): experiment (PMID 34423778)
- TNF-α: experiment (PMID 34111449)
- H2 DMa: experiment (PMID 34423778)
- Atp6v0d2 (ATPase, H+ transporting, lysosomal V0 subunit D2): experiment (PMID 34423778)
- Chpt1 (choline phosphotransferase 1): experiment (PMID 34423778)
- C3 (complement component 3): experiment (PMID 34423778)
- Mertk (MER proto-oncogene tyrosine kinase): experiment (PMID 34423778)
- Csf1r (colony stimulating factor 1 receptor): experiment (PMID 34423778)
- Ms4a7 (membrane-spanning 4-domains, subfamily A, member 7): experiment (PMID 34423778)
- S100a4 (S100 calcium binding protein A4): single-cell sequencing (PMID 29217582)
- Cd79b (CD79B antigen): single-cell sequencing (PMID 29217582)
- Itgal (integrin alpha L): experiment (PMID 34111449)
- Adgre1 (adhesion G protein-coupled receptor E1): reported as F4/80; experiment (PMID 30357309, 34423778, 34672341); review (PMID 33775905)
- Gata6 (GATA binding protein 6): experiment (PMID 34423778)
- Cd74 (CD74 antigen (invariant polypeptide of major histocompatibility complex, class II antigen-associated)): experiment (PMID 34423778)
- Cd68 (CD68 antigen): experiment (PMID 34423778); review (PMID 33327741)
- Fcer1g (Fc receptor, IgE, high affinity I, gamma polypeptide): review (PMID 33327741)
- Cd14 (CD14 antigen): experiment (PMID 34111449)
- Itgam (integrin alpha M): experiment (PMID 30357309, 34423778)
- Lyz2 (lysozyme 2): review (PMID 33327741)
- Vcam1 (vascular cell adhesion molecule 1): single-cell sequencing (PMID 29217582)
- Bst2 (bone marrow stromal cell antigen 2): single-cell sequencing (PMID 29217582)

Cell type: Macrophage, Blood
Cell Ontology: CL:0000235
Papers: Spatial reconstruction of immune niches by combining photoactivatable reporters and scRNA-seq. Science (New York, N.Y.) 2017 (PMID 29217582) | Pharmacological inhibition of the NLRP3 inflammasome reduces blood pressure, renal damage, and dysfunction in salt-sensitive hypertension. Cardiovascular research 2019 (PMID 30357309) | Harnessing Single-Cell RNA Sequencing to Better Understand How Diseased Cells Behave the Way They Do in Cardiovascular Disease. Arteriosclerosis, thrombosis, and vascular biology 2020 (PMID 33327741) | Macrophage phenotypes in tissue repair and the foreign body response: Implications for biomaterial-based regenerative medicine strategies. Acta biomaterialia 2021 (PMID 33775905) | An Infection-Tolerant Mammalian Reservoir for Several Zoonotic Agents Broadly Counters the Inflammatory Effects of Endotoxin. mBio 2021 (PMID 33849979) | P17 induces chemotaxis and differentiation of monocytes via MRGPRX2-mediated mast cell-line activation. The Journal of allergy and clinical immunology 2021 (PMID 34111449) | Loss of Mir147b with aging contributes to inflammation and mitochondrial dysfunction in thioglycollate-elicited peritoneal macrophages. eLife 2021 (PMID 34423778) | Interferon stimulated gene 15 pathway is a novel mediator of endothelial dysfunction and aneurysms development in angiotensin II infused mice through increased oxidative stress. Cardiovascular research 2021 (PMID 34672341)
